Organism: Homo sapiens
Source: MSigDB 2026.2.Hs, GO biological process

Members (5):
- BHMT (betaine--homocysteine S-methyltransferase)
- BHMT2 (betaine--homocysteine S-methyltransferase 2)
- MRI1 (methylthioribose-1-phosphate isomerase 1)
- MTR (5-methyltetrahydrofolate-homocysteine methyltransferase)
- NIT2 (nitrilase family member 2)

Gene set: GOBP_AMINO_ACID_SALVAGE
amino acid salvage
Exact source: GO:0043102
